Organism: Homo sapiens
Source: Harmonizome dataset PhosphoSitePlus Substrates of Kinases
Set type: kinase
Association: substrate-kinase associations from low-throughput or high-throughput phosphoproteomics data
Measurement: association by data aggregation

Genes (4):
- PTPN11 (protein tyrosine phosphatase non-receptor type 11)
- STAT1 (signal transducer and activator of transcription 1)
- MAP3K5 (mitogen-activated protein kinase kinase kinase 5)
- IL7R (interleukin 7 receptor)

Gene set: JAK1
Janus kinase 1. Janus kinase 1 (JAK1), is a member of a new class of protein-tyrosine kinases (PTK) characterized by the presence of a second phosphotransferase-related domain immediately N-terminal to the PTK domain. The second phosphotransferase domain bears all the hallmarks of a protein kinase, although its structure differs significantly from that of the PTK and threonine/serine kinase family members. JAK1 is a large, widely expressed membrane-associated phosphoprotein. JAK1 is involved in the interferon-alpha/beta and -gamma signal transduction pathways. The reciprocal interdependence between JAK1 and TYK2 activities in the interferon-alpha pathway, and between JAK1 and JAK2 in the interferon-gamma pathway, may reflect a requirement for these kinases in the correct assembly of interferon receptor complexes. These kinases couple cytokine ligand binding to tyrosine phosphorylation of various known signaling proteins and of a unique family of transcription factors termed the signal transducers and activators of transcription, or STATs. [provided by RefSeq, Jul 2008] (NCBI Entrez Gene Database, 3716)
Link: http://www.ncbi.nlm.nih.gov/gene/3716
